Organism: Homo sapiens
Source: miEAA, miRPathDB GO Biological process mature

microRNAs (61):
hsa-let-7a-5p, hsa-let-7b-5p, hsa-let-7c-3p, hsa-miR-107, hsa-miR-1229-3p, hsa-miR-124-3p, hsa-miR-125a-5p, hsa-miR-125b-5p, hsa-miR-1271-5p, hsa-miR-1277-5p, hsa-miR-130b-3p, hsa-miR-1321, hsa-miR-138-5p, hsa-miR-148a-3p, hsa-miR-152-3p, hsa-miR-16-5p, hsa-miR-17-3p, hsa-miR-17-5p, hsa-miR-182-5p, hsa-miR-183-5p, hsa-miR-185-5p, hsa-miR-186-5p, hsa-miR-190a-3p, hsa-miR-196b-5p, hsa-miR-203a-3p,
hsa-miR-21-5p, hsa-miR-218-5p, hsa-miR-221-3p, hsa-miR-26a-5p, hsa-miR-27a-3p, hsa-miR-29a-3p, hsa-miR-34a-5p, hsa-miR-34c-3p, hsa-miR-410-3p, hsa-miR-4328, hsa-miR-4467, hsa-miR-4685-5p, hsa-miR-4716-3p, hsa-miR-4720-3p, hsa-miR-4723-5p, hsa-miR-4739, hsa-miR-4756-5p, hsa-miR-5011-5p, hsa-miR-505-5p, hsa-miR-548at-5p, hsa-miR-548e-5p, hsa-miR-582-5p, hsa-miR-6071, hsa-miR-615-3p, hsa-miR-625-3p,
hsa-miR-6782-3p, hsa-miR-6804-5p, hsa-miR-6828-3p, hsa-miR-6837-5p, hsa-miR-744-5p, hsa-miR-877-3p, hsa-miR-877-5p, hsa-miR-92a-3p, hsa-miR-92b-3p, hsa-miR-96-5p, hsa-miR-99a-5p

microRNA set: negative regulation of translation
